Organism: Homo sapiens
Source: DSigDB
Evidence: text mining of abstracts

Genes named with it (119):
- AATF (apoptosis antagonizing transcription factor): PMID 22556178, 21569551, 21889581, 23442660, 23442660, 23280859
- ACE (angiotensin I converting enzyme): PMID 23564639, 21094390, 20848272, 23216128, 24959410, 20924096
- ACKR5 (atypical chemokine receptor 5): PMID 22510590, 21115544, 21161647, 21161647, 24252724, 22705152
- ACLY (ATP citrate lyase): PMID 24566752, 20130998, 22530711, 22562483, 24755317, 22575446
- ACO1 (aconitase 1): PMID 23589369, 20958971, 20958971, 23166354, 22629602, 23025050
- AKR1B1 (aldo-keto reductase family 1 member B): PMID 23014928, 22984806, 19932013, 21224997, 24651643, 24570325
- ALB (albumin): PMID 24586121, 20093828, 21635578, 20203136, 21490135, 20712779
- APRT (adenine phosphoribosyltransferase): PMID 23013291, 20420481, 22213537, 22402411, 19756961, 23201305
- ATP4A (ATPase H+/K+ transporting subunit alpha): PMID 21556928, 21707852, 23135966, 22057557, 22313115
- ATP8A2 (ATPase phospholipid transporting 8A2): PMID 24516572, 22178767, 22033068, 23461338, 22961661, 21143366
- AURKB (aurora kinase B): PMID 23408830, 20407036, 22045866, 23085839, 21329348, 21329348
- BBS9 (Bardet-Biedl syndrome 9): PMID 23564639, 22393736, 23390024, 24392621, 20554289, 21094390
- BCL2 (BCL2 apoptosis regulator): PMID 23569726, 24064771, 21798071, 24078116, 19966057, 23584723
- CASP3 (caspase 3): PMID 23052210, 21192320, 23606053, 21565190, 21798071, 19966057
- CBL (Cbl proto-oncogene): PMID 23803968, 24832661, 23370576, 19804813, 23097573, 22205965
- CBX8 (chromobox 8): PMID 24636908, 22619538, 23709747, 20607720, 24690568
- CD34 (CD34 molecule): PMID 21915896, 22890924, 22132997, 23596686, 21500593
- CEACAM1 (CEA cell adhesion molecule 1): PMID 23094197, 22093035, 22695244, 21554525, 23070478, 21635981
- CFB (complement factor B): PMID 23596548, 24825789, 24811309, 23572739, 22834396, 22889179
- CIC (capicua transcriptional repressor): PMID 21787310, 23100451, 24445237, 22959654, 24349266
- CLEC4D (C-type lectin domain family 4 member D): PMID 22101431, 24419633, 21194788, 20394787, 23393310, 22709961
- CSN2 (casein beta): PMID 22564793, 20980757, 20980757, 20492141, 21910942, 21412002
- CXXC1 (CXXC finger protein 1): PMID 22695244, 21568694, 24027592, 24027592, 21822640, 21161647
- CYCS (cytochrome c, somatic): PMID 21209947, 23052210, 20883501, 23306674, 24078116, 19966057
- CYLD (CYLD lysine 63 deubiquitinase): PMID 21798551, 21517067, 21596387, 21946301, 23680910, 23755604
- CYREN (cell cycle regulator of NHEJ): PMID 20419762, 22033068, 21757934, 24049380, 20820094, 23751823
- DDR2 (discoidin domain receptor tyrosine kinase 2): PMID 20010611, 21340220, 20025485, 23710688, 21542606, 23561223
- DECR1 (2,4-dienoyl-CoA reductase 1): PMID 23306122, 24857658, 22841746, 23253483, 23892983, 21617369
- DHDDS (dehydrodolichyl diphosphate synthase subunit): PMID 22485150, 22504825, 24666349, 22629602, 21114258, 23494154
- DIANPH: PMID 21393073, 21597317, 23338634, 20446791, 23102665, 22850612
- DLD (dihydrolipoamide dehydrogenase): PMID 21057948, 22476881, 21340220, 23709747, 24391134, 24215705
- DNER (delta/notch like EGF repeat containing): PMID 21770132, 20848025, 23751222, 23142012, 23959248, 20029915
- DSC2 (desmocollin 2): PMID 24378612, 22079714, 20803125, 20637849, 24836665, 22105472
- ENO1 (enolase 1): PMID 21577316, 22166000, 24831290, 21511915, 24340005, 19795461
- F3 (coagulation factor III, tissue factor): PMID 19345399, 22287867, 24067451, 21899494, 24447651, 20203136
- F9 (coagulation factor IX): PMID 19345399, 24006639, 23098207, 20626736, 24588681, 20557006
- FLVCR1 (FLVCR choline and heme transporter 1): PMID 24327987, 23285025, 23270222, 20932813, 21322952, 24783512
- GCG (glucagon): PMID 21827777, 21055431, 23616560, 23616560, 23616560, 21129325
- GCK (glucokinase): PMID 24049380, 22289782, 22436789, 21605949, 20615624, 24491698
- GGH (gamma-glutamyl hydrolase): PMID 21205870, 22086564, 24305318, 22444132, 24193406
- GINS1 (GINS complex subunit 1): PMID 20615871, 23709747, 23571332, 22563797, 21281598, 20595235
- GP6 (glycoprotein VI platelet): PMID 23355889, 23940308, 23940308, 23940308, 23201305, 23066976
- GPX1 (glutathione peroxidase 1): PMID 23606053, 20976553, 24745150, 20309544, 24360074, 21059345
- GTF2A1L (general transcription factor IIA subunit 1 like): PMID 22836866, 21118210, 21772072, 23488728, 20178378
- HAVCR1 (hepatitis A virus cellular receptor 1): PMID 20693693, 20866109, 21906966, 23235149, 22997966
- HBB (hemoglobin subunit beta): PMID 19765111, 22897672, 22858878, 23000486, 21301711, 21917689
- HSD11B1 (hydroxysteroid 11-beta dehydrogenase 1): PMID 24476594, 22136882, 21744875, 23800210, 21584308
- HSD17B6 (hydroxysteroid 17-beta dehydrogenase 6): PMID 21577316, 23429745, 23306674, 24188724, 22472017, 20870790
- IDH2 (isocitrate dehydrogenase (NADP(+)) 2): PMID 23561848, 21291916, 23876293, 23876293, 23876293, 23353549
- IGFBP1 (insulin like growth factor binding protein 1): PMID 21506536, 24555535, 23958318, 23958318, 21414629, 22444132
- IGLL3P (immunoglobulin lambda like polypeptide 3, pseudogene): PMID 21605949, 23424680, 23522546, 23927416, 20924096
- IKBKG (inhibitor of nuclear factor kappa B kinase regulatory subunit gamma): PMID 24954417, 24954417, 24651643, 21841001, 22277779, 22277779
- IL6 (interleukin 6): PMID 20715520, 21825929, 20619142, 20619142, 23006672, 23006672
- INS (insulin): PMID 23250667, 24384069, 20435066, 22355067, 21820077, 21506536
- IRF6 (interferon regulatory factor 6): PMID 24573457, 21698687, 21184397, 21480413, 24433072, 21867483
- JUP (junction plakoglobin): PMID 23537394, 21734021, 23246027, 20866109, 24657347, 24206706
- KCNJ3 (potassium inwardly rectifying channel subfamily J member 3): PMID 21234284, 22228304, 22225880, 23473032, 21771868, 24657347
- KSR1 (kinase suppressor of ras 1): PMID 20626237, 23970844, 23871870, 24966515, 22843719, 25052117
- LDHA (lactate dehydrogenase A): PMID 22178767, 21899494, 20088761, 22238510, 23189556, 20391124
- LNPEP (leucyl and cystinyl aminopeptidase): PMID 23504274, 21371420, 22510590, 20236031, 22307782, 24501179
- LTF (lactotransferrin): PMID 24067451, 20800005, 23164222, 22554901, 24342687, 22444049
- LYZ (lysozyme): PMID 24704636, 24095715, 22959825, 24706978, 24056106, 24299854
- ME3 (malic enzyme 3): PMID 20075069, 23831152, 21114258, 22317786, 20063412, 21577316
- MMEL1 (membrane metalloendopeptidase like 1): PMID 20946295, 23738621, 20569187, 21950486, 21736422, 22804481
- MMP9 (matrix metallopeptidase 9): PMID 23117748, 22342361, 22342361, 21860240, 24342687, 24342687
- MPO (myeloperoxidase): PMID 22859619, 24573020, 22678555, 22107692, 24438360, 20978021
- NDUFA5 (NADH:ubiquinone oxidoreductase subunit A5): PMID 20970809, 22426532, 21802611, 21402135, 24857658, 24747890
- NGF (nerve growth factor): PMID 23742790, 21295348, 23880090, 21938476, 21207218, 23596686
- NLK (nemo like kinase): PMID 23307841, 23369580, 21315380, 23912115, 24071366, 22705152
- NPHS1 (NPHS1 adhesion molecule, nephrin): PMID 21193144, 23313363, 22622395, 21566309, 22150656, 23433467
- OPTN (optineurin): PMID 23435880, 23914740, 22533675, 22107692, 22101843, 24347170
- P2RY2 (purinergic receptor P2Y2): PMID 24361092, 22362867, 22180742, 20018372, 21848368, 21736422
- PAH (phenylalanine hydroxylase): PMID 20078130, 24171660, 24287262, 24649667, 24759641, 23618659
- PC (pyruvate carboxylase): PMID 20598931, 21209096, 20807508, 20026062, 24723402, 21454710
- PCK2 (phosphoenolpyruvate carboxykinase 2, mitochondrial): PMID 23179278, 21194788, 20595461, 24484958, 22709961, 22307782
- PCNA (proliferating cell nuclear antigen): PMID 20221823, 23596686, 21055431, 24530320, 21865407, 20552224
- PDXP (pyridoxal phosphatase): PMID 23832195, 23223880, 23307841, 21480413, 20571744, 22675360
- PF4V1 (platelet factor 4 variant 1): PMID 20626736, 20626736, 20950840, 23321217, 25030007, 21896999
- PFKM (phosphofructokinase, muscle): PMID 21698747, 20461508, 20461508, 24034235, 21124851, 21124851
- PHETA1 (PH domain containing endocytic trafficking adaptor 1): PMID 21689997, 20450991, 21063238, 21558984, 20116922, 21296930
- PITX1 (paired like homeodomain 1): PMID 20068292, 24103587, 23505923, 25016699, 24350088
- PLXNA3 (plexin A3): PMID 21829838, 22842614, 23729421, 21525575, 22153860, 21624079
- PPARG (peroxisome proliferator activated receptor gamma): PMID 24917138, 19804813, 21255596, 21896999, 22705152
- PRCP (prolylcarboxypeptidase): PMID 21993987, 22686594, 22977065, 22205652, 22896718, 23054171
- PRDX2 (peroxiredoxin 2): PMID 22918006, 22522115, 22871128, 20807680, 21657051, 22686594
- PRSS3 (serine protease 3): PMID 20597554, 20337597, 23151086, 22704381, 23070478, 22633532
- PTH (parathyroid hormone): PMID 24192818, 19922822, 23327614, 22222299, 23431484, 21635981
- PTK2B (protein tyrosine kinase 2 beta): PMID 21492950, 20519086, 23630144, 23630144, 22349107
- PYCARD (PYD and CARD domain containing): PMID 23973843, 23072701, 20056288, 24215705, 23498186
- REG3A (regenerating family member 3 alpha): PMID 23710951, 22319696, 19932013, 20923193, 21865407, 20552224
- REXO1L1P (REXO1 like 1, pseudogene): PMID 22805925, 24360074, 22472017, 24622831, 21103028, 23747014
- RHO (rhodopsin): PMID 24507647, 24917138, 21272577, 23180237, 23439594, 24579557
- ROS1 (ROS proto-oncogene 1, receptor tyrosine kinase): PMID 23103904, 24907622, 21565190, 24280108, 24965550, 23870071
- SARS2 (seryl-tRNA synthetase 2, mitochondrial): PMID 21267489, 22918437, 23281711, 24148503, 24738437, 24957728
- SCN5A (sodium voltage-gated channel alpha subunit 5): PMID 21554157, 21941979, 23107494, 24305236, 24261874
- SERPINA6 (serpin family A member 6): PMID 20466660, 20876955, 20963447, 22248200, 21635981, 20519086
- SERPINF2 (serpin family F member 2): PMID 20096906, 20231979, 21819664, 24412689, 24836665, 21577257
- SETD2 (SET domain containing 2, histone lysine methyltransferase): PMID 24507647, 24506869, 23709747, 24626348, 23097573, 23747014
- SLC13A2 (solute carrier family 13 member 2): PMID 24114175, 21170889, 21073858, 24995870, 21123491, 20703215
- SLC13A3 (solute carrier family 13 member 3): PMID 24114175, 24808185, 23506872, 23506872, 21264516
- SLC25A1 (solute carrier family 25 member 1): PMID 20448665, 19843634, 20354774, 23561848, 23100451, 23798600
- SLC25A16 (solute carrier family 25 member 16): PMID 22466998, 22406185, 21256095, 19412579, 22432856, 20853347
- SLC25A20 (solute carrier family 25 member 20): PMID 24811309, 21910942, 20637176, 22643456, 24671331, 22062134
- SLC7A1 (solute carrier family 7 member 1): PMID 24463156, 23728357, 24027565, 24699464, 19381779, 22238215
- SMARCA5 (SNF2 related chromatin remodeling ATPase 5): PMID 24571704, 24571702, 23829545, 22673456, 23421307, 24571700
- SNRPB (small nuclear ribonucleoprotein polypeptides B and B1): PMID 21174988, 21700310, 23940605, 24991552, 23323446
- ST3GAL4 (ST3 beta-galactoside alpha-2,3-sialyltransferase 4): PMID 20456630, 24507647, 24499555, 20446791, 21252478, 22588935
- THBS1 (thrombospondin 1): PMID 23973843, 23072701, 20569187, 20056288, 21896999, 24215705
- TNF (tumor necrosis factor): PMID 20619142, 20619142, 23746584, 21115544, 21938476, 19836382
- TP53 (tumor protein p53): PMID 22039055, 23690562, 22922335, 23584723, 20607720, 23530877
- TRAPPC9 (trafficking protein particle complex subunit 9): PMID 23820427, 23010031, 20438870, 23080062, 23343454, 23533017
- TSC1 (TSC complex subunit 1): PMID 23184792, 21831616, 22951019, 23185347, 23747014
- TXN (thioredoxin): PMID 23223880, 23572657, 24114779, 20049861, 20573806, 22472017
- UBL4A (ubiquitin like 4A): PMID 22355067, 22709961, 24036000, 24174822, 21103028
- VEGFA (vascular endothelial growth factor A): PMID 21637343, 22154009, 22154009, 24507647, 23321217, 22718374
- VTRNA1-1 (vault RNA 1-1): PMID 22796572, 19958811, 23742790, 23524012, 23640596, 22205652
- VWF (von Willebrand factor): PMID 20158381, 20627205, 21827592, 23355889, 21091881, 23953632
- WDTC1 (WD and tetratricopeptide repeats 1): PMID 22504825, 20832780, 20421110, 21799401, 23013291, 21489985
- XDH (xanthine dehydrogenase): PMID 21105859, 21960240, 23966810, 20553395, 20958145, 24448833

Compound: citric acid
